microRNA set: N-acetylglucosaminyldiphosphodolichol N-acetylglucosaminyltransferase activity (GO:0004577)
Species: Homo sapiens
Database: miEAA, GO Annotations indirect mature

microRNAs (89):
hsa-miR-4468, hsa-miR-122-5p, hsa-miR-6888-5p, hsa-miR-939-3p, hsa-miR-3916, hsa-miR-5186, hsa-miR-3157-5p, hsa-miR-6512-3p, hsa-miR-1253, hsa-miR-1288-5p, hsa-miR-582-5p, hsa-miR-4659b-5p, hsa-miR-6502-3p, hsa-miR-216a-3p, hsa-miR-3150b-3p, hsa-miR-7-5p, hsa-miR-7161-3p, hsa-miR-4793-3p, hsa-miR-606, hsa-miR-205-3p, hsa-miR-4649-5p, hsa-miR-6720-5p, hsa-miR-4784, hsa-miR-661, hsa-miR-4753-5p,
hsa-miR-4534, hsa-miR-221-5p, hsa-miR-3664-5p, hsa-miR-367-3p, hsa-miR-18b-5p, hsa-miR-767-5p, hsa-miR-508-5p, hsa-miR-6499-3p, hsa-miR-4710, hsa-miR-4477a, hsa-miR-4714-5p, hsa-miR-4430, hsa-miR-6858-5p, hsa-miR-575, hsa-miR-92b-3p, hsa-miR-363-3p, hsa-miR-7703, hsa-miR-8073, hsa-miR-215-3p, hsa-miR-6879-3p, hsa-miR-6717-5p, hsa-miR-3652, hsa-miR-101-3p, hsa-miR-7854-3p, hsa-miR-4676-5p,
hsa-miR-92a-3p, hsa-miR-4793-5p, hsa-miR-3125, hsa-miR-5698, hsa-miR-4786-5p, hsa-miR-4742-3p, hsa-miR-500b-3p, hsa-miR-4695-3p, hsa-miR-8055, hsa-miR-128-3p, hsa-miR-6729-5p, hsa-miR-6807-5p, hsa-miR-3681-3p, hsa-miR-766-3p, hsa-miR-143-5p, hsa-miR-8082, hsa-miR-4689, hsa-miR-25-3p, hsa-miR-664a-5p, hsa-miR-4486, hsa-miR-4314, hsa-miR-6859-5p, hsa-miR-3135b, hsa-miR-32-5p, hsa-miR-6773-3p,
hsa-miR-5197-3p, hsa-miR-139-3p, hsa-miR-506-3p, hsa-miR-504-3p, hsa-miR-6849-3p, hsa-miR-4659a-5p, hsa-miR-124-3p, hsa-miR-514a-5p, hsa-miR-500a-3p, hsa-miR-18a-5p, hsa-miR-526b-5p, hsa-miR-496, hsa-miR-4735-3p, hsa-miR-4794
